Relations of Homo sapiens MYF5 in MSigDB transcription factor motif sets, through Pathway Commons

MYF5 has its expression controlled by ESRRA; FOXM1; HOXA4; LEF1; MYOG; PAX4; PAX8; POU2F1; POU3F2; REPIN1; SP1; TFAP4; UBP1; YY1.